Organism: Mus musculus
Source: miEAA, miRPathDB GO Biological process mature

microRNAs (2):
- mmu-miR-133a-3p
- mmu-miR-133b-3p

microRNA set: anterior/posterior axis specification
